Organism: Caenorhabditis elegans
Source: Alliance of Genome Resources curated wild-type expression

Genes expressed here (33):
- F44A2.3 (Lipid-binding serum glycoprotein C-terminal domain-containing protein): (Nematoda Life Stage, in situ reporter) PMID:17875205
- nhr-58 (Nuclear receptor domain-containing protein): (Nematoda Life Stage, in situ reporter) PMID:17244357
- pod-2 (acetyl-CoA carboxylase;biotin carboxylase): (Nematoda Life Stage, expression assay) PMID:32735213
- lpr-1 (Lipocalin domain-containing protein;Lipocln_cytosolic_FA-bd_dom domain-containing protein): (Nematoda Life Stage, in situ reporter) PMID:19269285
- phy-4 (Fe2OG dioxygenase domain-containing protein): (Nematoda Life Stage, immunohistochemistry) PMID:18276589
- aff-1 (Cell fusion protein aff-1): (1.5-fold embryo Ce, in situ reporter) PMID:29717108
- myrf-1 (Myelin regulatory factor homolog 1, N-terminal): (Nematoda Life Stage, in situ reporter) PMID:21989027
- lin-48 (Transcription factor ovo-like homolog lin-48): (Nematoda Life Stage, in situ reporter) PMID:11532910
- ptr-4 (SSD domain-containing protein): (fully-elongated embryo Ce, expression assay) PMID:34740248; (3-fold embryo Ce, expression assay) PMID:34740248; 1 more
- qua-1 (Protein qua-1): (Nematoda Life Stage, in situ reporter) PMID:16502424
- lin-12 (lin-12/Notch intracellular domain): (Nematoda Life Stage, in situ reporter) PMID:8647389
- gck-3 (Germinal center kinase 3): (Nematoda Life Stage, in situ reporter) PMID:17596296
- dpy-31 (Zinc metalloproteinase dpy-31): (Nematoda Life Stage, in situ reporter) PMID:20109220
- srv-1 (Serpentine receptor class V-1): (Nematoda Life Stage, in situ reporter) PMID:29293491
- cgt-1 (Ceramide glucosyltransferase 1): (Nematoda Life Stage, in situ reporter) PMID:19240113
- bli-5 (Kunitz-type protein bli-5): (Nematoda Life Stage, in situ reporter) PMID:16500660
- fasn-1 (Fatty acid synthase): (Nematoda Life Stage, expression assay) PMID:32735213
- ptc-3 (Protein patched homolog 3): (Nematoda Life Stage, in situ reporter) PMID:21215260
- C06G1.1 (Lipid-binding serum glycoprotein C-terminal domain-containing protein): (L4 larva Ce, in situ reporter) PMID:25317948
- dex-1 (Dendrite extension defective protein 1): (larva Ce, in situ reporter) PMID:30409789; (embryo Ce, in situ reporter) PMID:30409789
- lpr-3 (Lipocalin domain-containing protein): (enclosing embryo Ce, in situ reporter) PMID:28842397; (fully-elongated embryo Ce, in situ reporter) PMID:28842397; 2 more
- spsb-1 (B30.2/SPRY domain-containing protein;SPRY domain-containing SOCS box protein 1;SPRY domain-containing SOCS box protein 4): (Nematoda Life Stage, in situ reporter) PMID:24098140
- ten-1 (EGF-like domain-containing protein;Teneurin-1;Tox-GHH domain-containing protein): (Nematoda Life Stage, in situ reporter) PMID:15936327
- F25H8.21 (ncRNA): (Nematoda Life Stage, in situ reporter) PMID:29481869
- let-23 (Receptor tyrosine-protein kinase let-23;receptor protein-tyrosine kinase): (enclosing embryo Ce, in situ reporter) PMID:21771815; (3-fold embryo Ce, in situ reporter) PMID:21771815
- nas-37 (Zinc metalloproteinase nas-37): (Nematoda Life Stage, in situ reporter) PMID:15539494
- grd-6 (Ground-like domain-containing protein): (Nematoda Life Stage, in situ reporter) PMID:17076889
- daf-6 (SSD domain-containing protein): (Nematoda Life Stage, in situ reporter) PMID:15935778
- sid-2 (Systemic RNA interference defective protein 2): (Nematoda Life Stage, in situ reporter) PMID:17563372
- grd-2 (Ground-like domain-containing protein): (Nematoda Life Stage, in situ reporter) PMID:17076889
- cki-1 (Cyclin-dependent kinase inhibitor 1): (Nematoda Life Stage, in situ reporter) PMID:17251264
- wrt-10 (WaRThog (hedgehog-like family)): (Nematoda Life Stage, in situ reporter) PMID:17076889
- grl-19 (Ground-like domain-containing protein): (Nematoda Life Stage, in situ reporter) PMID:17076889

Structure: excretory duct
The extracellular sinus formed by the excretory duct  and pore cells.
Identifier: WBbt:0005777
Parent terms: is a extracellular component; part of excretory duct cell
